PMC8320597-Table 6.xlsx-Gene UP-Supplementary Table 6 List Of Genes Significantly Over-Expressed In The Immune Class
Homo sapiens, Enrichr library Rummagene signatures

Study: PMC8320597
Set type: gene sets mined from supplementary tables of open-access papers
Resource: https://rummagene.com/

Labelled up (93):
- VPREB3 (V-set pre-B cell surrogate light chain 3)
- ADH1C (alcohol dehydrogenase 1C (class I), gamma polypeptide)
- CD2 (CD2 molecule)
- CORO1A (coronin 1A)
- FCRL2 (Fc receptor like 2)
- BLK (BLK proto-oncogene, Src family tyrosine kinase)
- CXCL12 (C-X-C motif chemokine ligand 12)
- LCP1 (lymphocyte cytosolic protein 1)
- CD3D (CD3 delta subunit of T-cell receptor complex)
- NIBAN3 (niban apoptosis regulator 3)
- ADH1A (alcohol dehydrogenase 1A (class I), alpha polypeptide)
- FCER2 (Fc epsilon receptor II)
- CHRDL1 (chordin like 1)
- HLA-DOB (major histocompatibility complex, class II, DO beta)
- FCRL3 (Fc receptor like 3)
- CD27 (CD27 molecule)
- PRKCB (protein kinase C beta)
- JCHAIN (joining chain of multimeric IgA and IgM)
- CCR4 (C-C motif chemokine receptor 4)
- SH2D1A (SH2 domain containing 1A)
- IGLL1 (immunoglobulin lambda like polypeptide 1)
- PLIN1 (perilipin 1)
- SASH3 (SAM and SH3 domain containing 3)
- SELL (selectin L)
- PLA2G2A (phospholipase A2 group IIA)
- MAP4K1 (mitogen-activated protein kinase kinase kinase kinase 1)
- CD79A (CD79a molecule)
- PTGDS (prostaglandin D2 synthase)
- GZMK (granzyme K)
- CILP (cartilage intermediate layer protein)
- CD48 (CD48 molecule)
- CD19 (CD19 molecule)
- CADM3 (cell adhesion molecule 3)
- TCL1A (TCL1 family AKT coactivator A)
- SELP (selectin P)
- CNR2 (cannabinoid receptor 2)
- GZMM (granzyme M)
- PTX3 (pentraxin 3)
- SCARA5 (scavenger receptor class A member 5)
- CXCL13 (C-X-C motif chemokine ligand 13)
- CCL19 (C-C motif chemokine ligand 19)
- LTB (lymphotoxin beta)
- C7 (complement C7)
- CD79B (CD79b molecule)
- CD5 (CD5 molecule)
- TNFRSF13C (TNF receptor superfamily member 13C)
- POU2AF1 (POU class 2 homeobox associating factor 1)
- STAP1 (signal transducing adaptor family member 1)
- SIT1 (signaling threshold regulating transmembrane adaptor 1)
- HAS1 (hyaluronan synthase 1)
- GIMAP7 (GTPase, IMAP family member 7)
- SPOCK2 (SPARC (osteonectin), cwcv and kazal like domains proteoglycan 2)
- SFRP1 (secreted frizzled related protein 1)
- CCL21 (C-C motif chemokine ligand 21)
- IL24 (interleukin 24)
- IGLL5 (immunoglobulin lambda like polypeptide 5)
- PAX5 (paired box 5)
- LBP (lipopolysaccharide binding protein)
- NGFR (nerve growth factor receptor)
- FCRL1 (Fc receptor like 1)
- CR2 (complement C3d receptor 2)
- IKZF1 (IKAROS family zinc finger 1)
- PI16 (peptidase inhibitor 16)
- CD3E (CD3 epsilon subunit of T-cell receptor complex)
- IL7R (interleukin 7 receptor)
- RIPOR2 (RHO family interacting cell polarization regulator 2)
- P2RY10 (P2Y receptor family member 10)
- ADH1B (alcohol dehydrogenase 1B (class I), beta polypeptide)
- ADIPOQ (adiponectin, C1Q and collagen domain containing)
- OGN (osteoglycin)
- PTPRC (protein tyrosine phosphatase receptor type C)
- CCR7 (C-C motif chemokine receptor 7)
- MZB1 (marginal zone B and B1 cell specific protein)
- CD52 (CD52 molecule)
- FCRL5 (Fc receptor like 5)
- P2RX5 (purinergic receptor P2X 5)
- FCRLA (Fc receptor like A)
- PLA2G2D (phospholipase A2 group IID)
- ITGAL (integrin subunit alpha L)
- PPP1R16B (protein phosphatase 1 regulatory subunit 16B)
- CD37 (CD37 molecule)
- CD22 (CD22 molecule)
- CD69 (CD69 molecule)
- FABP4 (fatty acid binding protein 4)
- RASGRP2 (RAS guanyl releasing protein 2)
- IRF4 (interferon regulatory factor 4)
- FCMR (Fc mu receptor)
- MEDAG (mesenteric estrogen dependent adipogenesis)
- ZAP70 (zeta chain of T cell receptor associated protein kinase 70)
- TBC1D10C (TBC1 domain family member 10C)
- MS4A1 (membrane spanning 4-domains A1)
- TNFRSF17 (TNF receptor superfamily member 17)
- IKZF3 (IKAROS family zinc finger 3)
